tarsal segment 4
Drosophila melanogaster, Alliance of Genome Resources curated wild-type expression

Fourth most proximal tarsal segment of the adult leg.

Identifier: FBbt:00004651
Synonyms: fourth segment of the tarsus; fourth tarsal segment
Parent terms: is a tarsal segment
Child terms with annotated genes: prothoracic tarsal segment 4 (16); mesothoracic tarsal segment 4 (14); metathoracic tarsal segment 4 (14); prothoracic leg tarsal taste bristle 4c (2); prothoracic leg tarsal taste bristle 4s (2); mesothoracic leg tarsal taste bristle 4s (1); metathoracic leg tarsal taste bristle 4s (1)

Genes expressed here (17):
- ap (apterous): (prepupal stage, in situ reporter) PMID:22736244; (prepupal stage, in situ reporter) PMID:24144920
- bab2 (bric a brac 2): (prepupal stage P3, immunohistochemistry) PMID:23197370
- bib (big brain): (prepupal stage P4, in situ reporter) PMID:21527259
- fru (fruitless): (adult stage, in situ reporter) PMID:15211467
- fuss (fussel): (adult stage, immunohistochemistry) PMID:30730884
- Gr32a (Gustatory receptor 32a): (adult stage, in situ reporter) PMID:11257221
- Gr5a (Gustatory receptor 5a): (adult stage, in situ reporter) PMID:25702577
- Gr61a (Gustatory receptor 61a): (adult stage, in situ reporter) PMID:25702577
- Gr64a (Gustatory receptor 64a): (adult stage, in situ reporter) PMID:25702577
- Gr64b (Gustatory receptor 64b): (adult stage, in situ reporter) PMID:25702577
- Gr64c (Gustatory receptor 64c): (adult stage, in situ reporter) PMID:25702577
- Gr64e (Gustatory receptor 64e): (adult stage, in situ reporter) PMID:25702577
- Gr64f (Gustatory receptor 64f): (adult stage, in situ reporter) PMID:25702577
- Gyc89Da (Guanylyl cyclase at 89Da): (adult stage, in situ reporter) PMID:21350862
- Gyc89Db (Guanylyl cyclase at 89Db): (adult stage, in situ reporter) PMID:21350862
- pain (painless): (adult stage, in situ reporter) PMID:17081265
- smid (smallminded): (adult stage, in situ reporter) PMID:8788252

Further genes annotated to more specific terms (13):
- CheA29a (Chemosensory protein A 29a)
- CheB42a (Chemosensory protein B 42a)
- dsx (doublesex)
- Gr33a (Gustatory receptor 33a)
- Gr39a (Gustatory receptor 39a)
- Gr58c (Gustatory receptor 58c)
- Gr89a (Gustatory receptor 89a)
- Ir47a (Ionotropic receptor 47a)
- Ir56b (Ionotropic receptor 56b)
- Ir56d (Ionotropic receptor 56d)
- Ir76b (Ionotropic receptor 76b)
- Obp57d (Odorant-binding protein 57d)
- Obp57e (Odorant-binding protein 57e)
